# chlorzoxazone

Organism: Homo sapiens
Source: DSigDB
Evidence: ChEMBL activity

Targets (1):
- CYP1A2 (cytochrome P450 family 1 subfamily A member 2): AC50 5011.87 nM; AC50 398.11 nM
